GO term: SRP-dependent cotranslational protein targeting to membrane
Species: Candida dubliniensis CD36
Database: Gene Ontology annotations
Description: The targeting of proteins to a membrane that occurs during translation and is dependent upon two key components, the signal-recognition particle (SRP) and the SRP receptor. SRP is a cytosolic particle that transiently binds to the endoplasmic reticulum (ER) signal sequence in a nascent protein, to the large ribosomal unit, and to the SRP receptor in the ER membrane.
Identifier: GO:0006614
Synonyms: SRP-dependent cotranslational membrane targeting; SRP-dependent cotranslational protein-membrane targeting
Parent terms: is a cotranslational protein targeting to membrane; is a protein targeting to ER
Aspect: biological process
Evidence codes: IEA electronic annotation

Genes annotated directly (2):
- CD36_43650 (RNA-binding signal recognition particle subunit): acts upstream of or within, IEA
- SRP101 (Signal recognition particle receptor subunit alpha): acts upstream of or within, IEA
